Set: abnormal solitary pulmonary neuroendocrine cell morphology
Species: Mus musculus (genes given as human orthologs)
Database: Harmonizome dataset MPO Gene-Phenotype Associations
Description: any structural anomaly of the specialized non-ciliated, round- to oval-shaped epithelial cells found as solitary cells in the nasal respiratory epithelium and the mucosa of the larynx, trachea and bronchi up to the terminal bronchioles; PNECs are the first cell type to differentiate during early fetal lung development, produce amine (e.g. serotonin, 5-HT) and peptides (e.g. bombesin, calcitonin) with growth factor-like properties, and appear to be involved in processes ranging from lung development and respiratory physiology to repair, disease and carcinogenesis (Mammalian Phenotype Ontology, MP_0010914)
Link: http://www.informatics.jax.org/searches/Phat.cgi?id=MP:0010914
Set type: phenotype
Association: gene-phenotype associations from phenotyping studies of knockout mice
Measurement: association by various assays depending on phenotype

Genes (5):
- ASCL1 (achaete-scute family bHLH transcription factor 1)
- CRH (corticotropin releasing hormone)
- FBN1 (fibrillin 1)
- HES1 (hes family bHLH transcription factor 1)
- NEUROD1 (neuronal differentiation 1)
